Relations of Homo sapiens RSPH1 in curated interaction databases, through Pathway Commons

RSPH1 interacts with ABCA2 (IntAct) [PMID 35914814]; AGTPBP1 (IntAct) [PMID 35914814]; APPL1 (IntAct) [PMID 35914814]; ASCL1 (IntAct) [PMID 35914814]; B4GALT3 (IntAct) [PMID 35914814]; BTBD1 (IntAct) [PMID 35914814]; BTG3 (IntAct) [PMID 35914814]; CADM1 (IntAct) [PMID 35914814]; CASK (IntAct) [PMID 35914814]; CCN2 (IntAct) [PMID 35914814]; CFH (IntAct) [PMID 35914814]; CLSTN3 (IntAct) [PMID 35914814]; CLU (IntAct) [PMID 35914814]; CMAS (IntAct) [PMID 35914814]; CNPPD1 (IntAct) [PMID 35914814]; COG4 (IntAct) [PMID 35914814]; CORO1C (IntAct) [PMID 35914814]; CORO2A (IntAct) [PMID 35914814]; CORO2B (IntAct) [PMID 35914814]; CREBZF (IntAct) [PMID 35914814]; CRMP1 (IntAct) [PMID 35914814]; CTSL (IntAct) [PMID 35914814]; CTTN (IntAct) [PMID 35914814]; CXXC5 (IntAct) [PMID 35914814]; DCTN6 (IntAct) [PMID 35914814].
RSPH1 interacts with DEF8 (IntAct) [PMID 35914814]; DNAJC7 (IntAct) [PMID 35914814]; DNER (IntAct) [PMID 35914814]; DOCK3 (IntAct) [PMID 35914814]; DST (IntAct) [PMID 35914814]; EDIL3 (IntAct) [PMID 35914814]; EEF2 (IntAct) [PMID 35914814]; EIF3D (IntAct) [PMID 35914814]; EZR (IntAct) [PMID 35914814]; FAIM (IntAct) [PMID 35914814]; FBXO16 (BioGRID) [PMID 33961781]; FLOT1 (IntAct) [PMID 35914814]; FN1 (IntAct) [PMID 35914814]; FRMD4B (IntAct) [PMID 35914814]; GAMT (IntAct) [PMID 35914814]; GLS (IntAct) [PMID 35914814]; GLUL (IntAct) [PMID 35914814]; HIVEP2 (IntAct) [PMID 35914814]; JPH1 (IntAct) [PMID 35914814]; JPH3 (IntAct) [PMID 35914814]; KDM4A (IntAct) [PMID 35914814]; KDM6A (IntAct) [PMID 35914814]; KIF1A (IntAct) [PMID 35914814]; KIF1B (IntAct) [PMID 35914814]; LGI3 (IntAct) [PMID 35914814].
RSPH1 interacts with LONRF1 (IntAct) [PMID 35914814]; MAPK8IP1 (IntAct) [PMID 35914814]; MAPK8IP2 (IntAct) [PMID 35914814]; MBD4 (IntAct) [PMID 35914814]; METAP2 (BioGRID) [PMID 33961781]; MFGE8 (IntAct) [PMID 35914814]; MIA2 (IntAct) [PMID 35914814]; MKRN3 (IntAct) [PMID 35914814]; MORN2 (IntAct) [PMID 35914814]; MORN3 (IntAct/BioGRID) [PMID 25416956, 31515488, 32296183]; MTMR2 (IntAct) [PMID 35914814]; MYCBP2 (IntAct) [PMID 35914814]; NCAM2 (IntAct) [PMID 35914814]; NELL1 (IntAct) [PMID 35914814]; NETO1 (IntAct) [PMID 35914814]; NF2 (IntAct) [PMID 35914814]; NFKBID (IntAct) [PMID 35914814]; NHP2 (IntAct) [PMID 35914814]; NPRL2 (IntAct) [PMID 35914814]; NRCAM (IntAct) [PMID 35914814]; OAT (IntAct) [PMID 35914814]; OBSL1 (IntAct) [PMID 35914814]; OSBPL1A (IntAct) [PMID 35914814]; PARP1 (IntAct) [PMID 35914814]; PAX6 (IntAct) [PMID 35914814].
RSPH1 interacts with PDE4DIP (IntAct) [PMID 35914814]; PLEC (IntAct) [PMID 35914814]; PNMA2 (IntAct) [PMID 35914814]; POGZ (IntAct) [PMID 35914814]; POLR2C (IntAct) [PMID 35914814]; PTPRD (IntAct) [PMID 35914814]; RARB (IntAct) [PMID 35914814]; RELN (IntAct) [PMID 35914814]; RHOG (IntAct) [PMID 35914814]; RNF10 (IntAct) [PMID 35914814]; RSPH4A (BioGRID) [PMID 33961781]; RSPH6A (BioGRID) [PMID 33961781]; SDHA (IntAct) [PMID 35914814]; SEPTIN3 (IntAct) [PMID 35914814]; SEZ6L (IntAct) [PMID 35914814]; SF1 (IntAct) [PMID 35914814]; SF3B1 (IntAct) [PMID 35914814]; SH3GLB2 (IntAct) [PMID 35914814]; SMARCE1 (IntAct) [PMID 35914814]; SNRNP70 (IntAct) [PMID 35914814]; SOX10 (IntAct) [PMID 35914814]; SRXN1 (IntAct) [PMID 35914814]; TF (IntAct) [PMID 35914814]; TOLLIP (IntAct) [PMID 35914814]; TRIM33 (IntAct) [PMID 35914814].
RSPH1 interacts with TRIM52 (IntAct) [PMID 35914814]; TSPY2 (BioGRID) [PMID 33961781]; TUBA1B (IntAct) [PMID 35914814]; TUBB (IntAct) [PMID 35914814]; TUBB2A (IntAct) [PMID 35914814]; TUBB2B (IntAct) [PMID 35914814]; TUBB3 (IntAct) [PMID 35914814]; TUBB4A (IntAct) [PMID 35914814]; TUBB4B (IntAct) [PMID 35914814]; UAP1L1 (IntAct) [PMID 35914814]; UBA7 (IntAct) [PMID 35914814]; UBC (IntAct) [PMID 35914814]; USP11 (IntAct) [PMID 35914814]; USP7 (IntAct) [PMID 35914814]; USP9X (IntAct) [PMID 35914814]; USP9Y (IntAct) [PMID 35914814]; WBP11 (IntAct) [PMID 35914814]; WDR13 (IntAct) [PMID 35914814]; WDR17 (IntAct) [PMID 35914814]; ZBTB38 (IntAct) [PMID 35914814]; ZBTB44 (IntAct) [PMID 35914814]; ZBTB5 (IntAct) [PMID 35914814]; ZNF197 (IntAct) [PMID 35914814]; ZNF251 (IntAct) [PMID 35914814]; ZNF34 (IntAct) [PMID 35914814].
RSPH1 interacts with ZNF512B (IntAct) [PMID 35914814]; ZNF662 (IntAct) [PMID 35914814]; ZNF785 (IntAct) [PMID 35914814]; ZNF793 (IntAct) [PMID 35914814].
RSPH1 is in a complex with CFAP206 (IntAct) [PMID 14681455, 23993197, 25473808, 33852348, 34871179, 36355624 and 1 more]; CYB5D1 (IntAct) [PMID 14681455, 23993197, 25473808, 33852348, 34871179, 36355624 and 1 more]; DNAJB13 (IntAct) [PMID 14681455, 23993197, 25473808, 33852348, 34871179, 36355624 and 1 more]; DYDC1 (IntAct) [PMID 14681455, 23993197, 25473808, 33852348, 34871179, 36355624 and 1 more]; DYNLL2 (IntAct) [PMID 14681455, 23993197, 25473808, 33852348, 34871179, 36355624 and 1 more]; IQUB (IntAct) [PMID 14681455, 23993197, 25473808, 33852348, 34871179, 36355624 and 1 more]; NME5 (IntAct) [PMID 14681455, 23993197, 25473808, 33852348, 34871179, 36355624 and 1 more]; ROPN1L (IntAct) [PMID 14681455, 23993197, 25473808, 33852348, 34871179, 36355624 and 1 more]; RSPH14 (IntAct) [PMID 14681455, 23993197, 25473808, 33852348, 34871179, 36355624 and 1 more]; RSPH3 (IntAct) [PMID 14681455, 23993197, 25473808, 33852348, 34871179, 36355624 and 1 more]; RSPH4A (IntAct) [PMID 14681455, 23993197, 25473808, 33852348, 34871179, 36417862]; RSPH6A (IntAct) [PMID 14681455, 23993197, 25473808, 33852348, 34871179, 36355624 and 1 more]; RSPH9 (IntAct) [PMID 14681455, 23993197, 25473808, 33852348, 34871179, 36355624 and 1 more].